Organism: Homo sapiens
Source: Enrichr library Azimuth 2023
Set type: marker genes of a cell type
Resource: https://azimuth.hubmapconsortium.org/

Genes (9):
- NELL2 (neural EGFL like 2)
- ITGB1 (integrin subunit beta 1)
- LYAR (Ly1 antibody reactive)
- DUSP2 (dual specificity phosphatase 2)
- LINC01871 (long independently transcribed non-coding RNA 1871)
- CD8A (CD8 subunit alpha)
- SELL (selectin L)
- IL7R (interleukin 7 receptor)
- CCL5 (C-C motif chemokine ligand 5)

Gene set: PBMC-L3-CD8+ Central Memory T 1
